Organism: Homo sapiens
Source: Enrichr library BioPlex 2017
Set type: proteins that physically interact with the named protein or belong to its complex
Resource: http://bioplex.hms.harvard.edu/

Genes (30):
- NDUFAF1 (NADH:ubiquinone oxidoreductase complex assembly factor 1)
- LEMD2 (LEM domain nuclear envelope protein 2)
- HTR2C (5-hydroxytryptamine receptor 2C)
- TMEM160 (transmembrane protein 160)
- FBLN7 (fibulin 7)
- PTCH1 (patched 1)
- LRRC59 (leucine rich repeat containing 59)
- NTAQ1 (N-terminal glutamine amidase 1)
- SERPINA12 (serpin family A member 12)
- BCHE (butyrylcholinesterase)
- HLA-E (major histocompatibility complex, class I, E)
- CD93 (CD93 molecule)
- MCUB (mitochondrial calcium uniporter dominant negative subunit beta)
- LYZL2 (lysozyme like 2)
- VTI1B (vesicle transport through interaction with t-SNAREs 1B)
- MCU (mitochondrial calcium uniporter)
- TMEM192 (transmembrane protein 192)
- STX8 (syntaxin 8)
- ACAD9 (acyl-CoA dehydrogenase family member 9)
- ECSIT (ECSIT signaling integrator)
- SMDT1 (single-pass membrane protein with aspartate rich tail 1)
- OLFM1 (olfactomedin 1)
- BNIP1 (BCL2 interacting protein 1)
- FAM162A (family with sequence similarity 162 member A)
- EXD2 (exonuclease 3'-5' domain containing 2)
- NELL2 (neural EGFL like 2)
- STEAP3 (STEAP3 metalloreductase)
- NECTIN3 (nectin cell adhesion molecule 3)
- STX4 (syntaxin 4)
- STXBP3 (syntaxin binding protein 3)

Gene list: ASPH
